GO term: establishment of glial blood-brain barrier
Species: Mus musculus
Database: Gene Ontology annotations
Description: Establishment of the glial barrier between the blood and the brain. The glial cells in the brain are packed tightly together preventing the passage of most molecules from the blood into the brain. Only lipid soluble molecules or those that are actively transported can pass through the blood-brain barrier.
Identifier: GO:0060857
Synonyms: establishment of glial BBB; establishment of glial blood/brain barrier
Parent terms: is a glial cell development; is a establishment of blood-brain barrier
Aspect: biological process
Evidence codes: IEP expression pattern; IMP mutant phenotype

Genes annotated directly (2):
- Dmd (dystrophin, muscular dystrophy): acts upstream of or within, IMP PMID:12673830
- Mxra8 (matrix-remodelling associated 8): involved in, IEP PMID:14603461
